regulation of cellular component organization (GO:0051128)
Saccharomyces cerevisiae, YeastEnrichr library GO Biological Process 2018

Set type: genes annotated to a Gene Ontology biological process

Genes (41):
- SNG1 (Sng1p)
- MKK1 (mitogen-activated protein kinase kinase MKK1)
- AKR1 (palmitoyltransferase AKR1)
- ARK1 (serine/threonine protein kinase ARK1)
- SLM1 (phosphatidylinositol 4,5-bisphosphate-binding protein)
- SAC7 (GTPase-activating protein SAC7)
- SSD1 (mRNA-binding translational repressor SSD1)
- SKP1 (SCF ubiquitin ligase subunit SKP1)
- LRG1 (GTPase-activating protein LRG1)
- OPT2 (Opt2p)
- TSC11 (TORC2 complex subunit TSC11)
- AZF1 (Azf1p)
- RHO1 (Rho family GTPase RHO1)
- GAL83 (Gal83p)
- BCK1 (mitogen-activated protein kinase kinase kinase BCK1)
- TOR1 (phosphatidylinositol kinase-related protein kinase TOR1)
- YPK2 (putative protein kinase YPK2)
- KOG1 (ubiquitin-binding TORC1 subunit KOG1)
- AVO2 (Avo2p)
- PRK1 (serine/threonine protein kinase PRK1)
- PKC1 (protein kinase C)
- CBK1 (serine/threonine protein kinase CBK1)
- TOR2 (phosphatidylinositol kinase-related protein kinase TOR2)
- LST8 (TOR complex subunit LST8)
- BIT61 (Bit61p)
- SIP2 (Sip2p)
- SLM2 (phosphatidylinositol 4,5-bisphosphate-binding protein)
- AKL1 (serine/threonine protein kinase AKL1)
- NCE102 (Nce102p)
- YPK1 (serine/threonine protein kinase YPK1)
- MSG5 (tyrosine/serine/threonine protein phosphatase MSG5)
- SAT4 (serine/threonine protein kinase SAT4)
- ROM2 (Rho family guanine nucleotide exchange factor ROM2)
- SLT2 (mitogen-activated serine/threonine-protein kinase SLT2)
- SIP1 (Sip1p)
- AVO1 (Avo1p)
- RAV2 (Rav2p)
- RAV1 (Rav1p)
- TCO89 (Tco89p)
- MKK2 (putative mitogen-activated protein kinase kinase MKK2)
- RNT1 (ribonuclease III)
